# PMC7934233-13059 2021 2293 MOESM8 ESM.xlsx-Fibroblast RXRB-TF RXRB

Organism: Homo sapiens
Source: Enrichr library Rummagene transcription factors
Set type: gene sets mined from supplementary tables of open-access papers
Resource: https://rummagene.com/

Genes (15):
- ATF2 (activating transcription factor 2)
- DDIT3 (DNA damage inducible transcript 3)
- ID4 (inhibitor of DNA binding 4)
- MAFG (MAF bZIP transcription factor G)
- MXI1 (MAX interactor 1, dimerization protein)
- NFE2L1 (NFE2 like bZIP transcription factor 1)
- NFE2L2 (NFE2 like bZIP transcription factor 2)
- NR2F2 (nuclear receptor subfamily 2 group F member 2)
- PBX1 (PBX homeobox 1)
- POU2F1 (POU class 2 homeobox 1)
- RELA (RELA proto-oncogene, NF-kB subunit)
- RXRA (retinoid X receptor alpha)
- RXRB (retinoid X receptor beta)
- THRA (thyroid hormone receptor alpha)
- VDR (vitamin D receptor)

Study: PMC7934233
